# body wall muscle physiology variant

Organism: Caenorhabditis elegans
Source: WormBase phenotype annotations

Animals exhibit variations in any physical or chemical process required for cells as a collective unit of the body wall muscle system to carry out their normal functions or activities or be able to perceive and respond to stimuli, compared to control animals.

Genes whose perturbation gives this phenotype (14):
- axl-1 (Axin-like protein 1): (RNAi) WBPaper00036044
- bar-1 (Beta-catenin/armadillo-related protein 1): (RNAi) WBPaper00036044
- dsh-2 (DiSHevelled related): (RNAi) WBPaper00036044
- egl-20 (Protein Wnt): (RNAi) WBPaper00036044
- lin-17 (Frizzled-4): (RNAi) WBPaper00036044
- lit-1 (Serine/threonine kinase NLK): (RNAi) WBPaper00036044
- pop-1 (Protein pop-1): (RNAi) WBPaper00036044
- pry-1 (Axin-like protein pry-1): (RNAi) WBPaper00036044
- unc-15 (Paramyosin): (allele) WBPaper00000031
- unc-45 (UNC-45/Cro1/She4 central domain-containing protein): (allele) WBPaper00000031
- unc-54 (Myosin-4): (allele) WBPaper00000031
- unc-60 (Actin-depolymerizing factor 2): (allele) WBPaper00000031
- unc-94 (Tropomodulin): (allele) WBPaper00032338
- W10C8.17 (ncRNA): (RNAi) WBPaper00036044

Further genes annotated to more specific terms (26):
pat-9 unc-111 lam-2 lam-3 ifa-3 emb-4 mup-4 epi-1 mua-3 lam-1 mup-2 pat-12 unc-113 myo-3 ceh-51 unc-114 tads-1 mua-6 deb-1 fhod-1 nhr-40 pat-11 skn-1 spn-4 pal-1
hlh-1

Identifier: WBPhenotype:0001292
Parent terms: is a muscle cell physiology variant
Child terms with annotated genes: body wall muscle development variant (30)
